# abnormal neopterin level

Organism: Mus musculus
Source: Mouse Genome Informatics, Mammalian Phenotype annotations of single-gene genotypes

anomaly in the concentration of a pteridine derivative, which is present in body fluids and is a precursor in the biosynthesis of biopterin; elevated levels result from immune activation, malignant disease, allograft rejection, and viral infection

Genes whose perturbation gives this phenotype (3):
- Pts (6-pyruvoyl-tetrahydropterin synthase): Pts<tm1Ich>/Pts<tm1Ich> PMID:11517215; Pts<tm1Thny>/Pts<tm1Thny> PMID:12734191
- Qdpr (quinoid dihydropteridine reductase): Qdpr<tm1Lex>/Qdpr<tm1Lex> PMID:25240194
- Spr (sepiapterin reductase): Spr<tm1Spo>/Spr<tm1Spo> PMID:16532389; Spr<tm1Lex>/Spr<tm1Lex> PMID:18201550

Identifier: MP:0005321
Parent terms: is a abnormal biopterin level
